fatty acid elongation, polyunsaturated fatty acid
Homo sapiens, Gene Ontology annotations

Elongation of a fatty acid chain into which two or more C-C double bonds have been introduced.

Identifier: GO:0034626
Parent terms: is a fatty acid elongation, unsaturated fatty acid
Aspect: biological process
Evidence codes: IBA biological aspect of ancestor; IDA direct assay; IEA electronic annotation; ISS sequence or structural similarity

Genes annotated directly (7):
- ELOVL1 (ELOVL fatty acid elongase 1): involved in, IBA
- ELOVL2 (ELOVL fatty acid elongase 2): involved in, IDA PMID:12371743; IDA PMID:20937905; IBA; IEA
- ELOVL3 (ELOVL fatty acid elongase 3): involved in, IDA PMID:20937905; IBA; IEA
- ELOVL4 (ELOVL fatty acid elongase 4): involved in, ISS; IBA; IEA
- ELOVL5 (ELOVL fatty acid elongase 5): involved in, IDA PMID:20427700; IDA PMID:20937905; IBA; IEA
- ELOVL6 (ELOVL fatty acid elongase 6): involved in, IBA
- ELOVL7 (ELOVL fatty acid elongase 7): involved in, IDA PMID:20937905; IBA; IEA
